# cytosolic large ribosomal subunit

Organism: Sus scrofa
Source: Gene Ontology annotations
Aspect: cellular component
Evidence codes: IBA biological aspect of ancestor; IEA electronic annotation; ISS sequence or structural similarity

The large subunit of a ribosome located in the cytosol.

Genes annotated directly (3):
- RPL10 (ribosomal protein L10): part of, ISS; IBA
- RPL18 (ribosomal protein L18): part of, IBA; IEA; ISS
- RPL6 (ribosomal protein L6): part of, ISS; IEA

Genes annotated directly: part of, IBA (61):
- A0A286ZJ84
- A0A286ZN03
- A0A287A0X9
- A0A287A3F6
- A0A287AW71
- A0A287AZ41
- A0A287AZ95
- A0A287B153
- A0A287B539
- A0A287B8F8
- A0A287BCR5
- A0A287BHR5
- A0A287BM12
- A0A287BRE8
- A0A287BRW3
- A0A4X1U758
- A0A5G2QHB8
- A0A5G2QST0
- A0A8W4F6T5
- A0A8W4F8X4
- A0A8W4F9H8
- A0A8W4FAV9
- A0A8W4FB12
- A0A8W4FCJ8
- A0A8W4FGN7
- A0A8W4FH30
- A0A8W4FIN6
- A0A8W4FKD0
- A0A8W4FKH5
- A0A8W4FKQ6
- A0A8W4FKY3
- A0A8W4FLJ0
- A0A8W4FMI9
- A0A8W4FMK5
- A0A8W4FNS9
- A0A8W4FNU7
- A0A8W4FP38
- F1SBK3
- F1SLI2
- F1SRB7
- I3L8K3
- I3LBH4
- LOC100155659 (large ribosomal subunit protein eL42-like)
- LOC100739087 (60S ribosomal protein L14-like)
- LOC102163847 (large ribosomal subunit protein eL42-like)
- RPL10A (ribosomal protein L10a)
- RPL11 (ribosomal protein L11)
- RPL12 (ribosomal protein L12)
- RPL13 (ribosomal protein L13)
- RPL14 (ribosomal protein L14)
- RPL15 (ribosomal protein L15)
- RPL17 (ribosomal protein L17)
- RPL26L1 (ribosomal protein L26 like 1)
- RPL29 (ribosomal protein L29)
- RPL31 (ribosomal protein L31)
- RPL34 (ribosomal protein L34)
- RPL36A (ribosomal protein L36a)
- RPL36AL (ribosomal protein L36a like)
- RPL39 (ribosomal protein L39)
- RPL7L1 (ribosomal protein L7 like 1)
- RPLP1 (ribosomal protein lateral stalk subunit P1)

Genes annotated directly: part of, IBA; IEA (32):
- RPL26 (ribosomal protein L26)
- RPL10L (ribosomal protein L10 like)
- A0A5G2QVN8
- A0A286ZYG1
- RPL3 (ribosomal protein L3)
- A0A287BPV7
- A0A287BLX7
- RPL38 (ribosomal protein L38)
- RPL18A (ribosomal protein L18a)
- F1RGC0
- RPL13A (ribosomal protein L13a)
- RPL28 (ribosomal protein L28)
- A0A287B0X4
- A0A4X1VT12
- RPL3L (ribosomal protein L3 like)
- RPL37A (ribosomal protein L37a)
- RPL7A (ribosomal protein L7a)
- A0A287ATQ7
- RPL23 (ribosomal protein L23)
- RPL21 (ribosomal protein L21)
- A0A8W4FH69
- RPL5 (ribosomal protein L5)
- RPL27 (ribosomal protein L27)
- RPL23A (ribosomal protein L23a)
- RPL36 (ribosomal protein L36)
- RPL32 (ribosomal protein L32)
- A0A287AF12
- A0A5G2QBT0
- RPL8 (ribosomal protein L8)
- A0A8W4FHC3
- RPL7 (ribosomal protein L7)
- F2Z522

Genes annotated directly: part of, IEA (10):
RPLP0, UBA52, RPLP2, A0A8W4FQJ6, ZCCHC17, RPL37, RPL22, RPL35A, F1RNZ2, A0A8W4FFU5

Genes annotated directly: part of, IEA; IBA (5):
A0A8D1WB16, A0A8W4FP10, RPL30, RPL35, RPL19

Identifier: GO:0022625
Parent terms: is a large ribosomal subunit; part of cytosolic ribosome
